# increased insulin sensitivity

Organism: Mus musculus
Source: Mouse Genome Informatics, Mammalian Phenotype annotations of single-gene genotypes

greater ability to clear glucose from the bloodstream when given insulin than normal; can result in hypoglycemia

Genes whose perturbation gives this phenotype (189):
- Sik1: Sik1<tm1.2Berd>/Sik1<tm1.2Berd> PMID:26844205
- Ins2: Ins2<Akita>/Ins2<+> PMID:11981430
- Rapgef3: Rapgef3<tm1.1Chen>/Rapgef3<tm1.1Chen> PMID:23263987
- Gnas: Gnas<tm1Lsw>/Gnas<+> PMID:11274197
- Oma1 (OMA1 zinc metallopeptidase): Oma1<tm1Otin>/Oma1<tm1Otin> PMID:22433842
- Socs3: Socs3<tm1Jni>/Socs3<+> PMID:15220914
- Akap5: Akap5<tm1Mdaq>/Akap5<tm1Mdaq> PMID:22940692; Akap5<tm1.1Jsco>/Akap5<tm1.1Jsco> PMID:22940692
- Tlr2 (toll-like receptor 2): Tlr2<tm1Kir>/Tlr2<tm1Kir> PMID:20407745
- Eprs1: Eprs1<tm1.1Xen>/Eprs1<tm1.1Xen> PMID:28178239
- Cadps2: Cadps2<tm1Bros>/Cadps2<tm1Bros> PMID:18177725
- Gm16364: Gm16364<tm1Zhaoy>/Gm16364<tm1Zhaoy> PMID:34750570; Gm16364<tm2Zhaoy>/Gm16364<tm2Zhaoy> PMID:34750570
- Mbd5: Mbd5<tm1.2Gxu>/Mbd5<tm1.2Gxu> PMID:23077600
- Sstr5: Sstr5<tm1Hawi>/Sstr5<tm1Hawi> PMID:12511609
- Fstl3: Fstl3<tm1Alsc>/Fstl3<tm1Alsc> PMID:17229845
- Clock: Clock<m1Jt>/Clock<m1Jt> PMID:15523558; Clock<m1Jt>/Clock<m1Jt> PMID:20562852
- Clstn3: Clstn3<tm1b(EUCOMM)Hmgu>/Clstn3<tm1b(EUCOMM)Hmgu> PMID:32382066
- Lrp6: Lrp6<Gt(LST067)Byg>/Lrp6<+> PMID:22232553
- Cideb: Cideb<tm1Pli>/Cideb<tm1Pli> PMID:17646209
- Bub1b: Bub1b<tm1Jvd>/Bub1b<tm1Jvd> PMID:27374329
- Cnot3: Cnot3<tm1.1Tya>/Cnot3<+> PMID:21897366
- Rcan2: Rcan2<tm1Ypt>/Rcan2<tm1Ypt> PMID:21298050
- C1qtnf5: C1qtnf5<tm1(KOMP)Vlcg>/C1qtnf5<tm1(KOMP)Vlcg> PMID:27143553
- Slc16a13: Slc16a13<em1Tac>/Slc16a13<em1Tac> PMID:34211098
- Angptl2: Angptl2<tm1Yo>/Angptl2<tm1Yo> PMID:19723494
- Zbed6: Zbed6<tm1.2Sson>/Zbed6<tm1.2Sson> PMID:29440408
- Hspa12a: Hspa12a<tm1.1Zdi>/Hspa12a<tm1.1Zdi> PMID:30742088
- Xaf1: Xaf1<em1Gaod>/Xaf1<em1Gaod> PMID:37384528
- Grb10: Grb10<Gt(XC302)Byg>/Grb10<Gt(XC302)Byg> PMID:17620412
- Sgms2: Sgms2<tm1Kenw>/Sgms2<tm1Kenw> PMID:21669879
- Chrm3: Chrm3<tm1Jwe>/Chrm3<tm1Jwe> PMID:11242080
- Lclat1: Lclat1<tm1Yugs>/Lclat1<tm1Yugs> PMID:20674860
- Ncor1: Ncor1<tm1Laz>/Ncor1<tm1Laz> PMID:19037247
- Gpr82: Gpr82<tm1Shbg>/Gpr82<tm1Shbg> PMID:22216272
- Cbl: Cbl<tm1Ddlb>/Cbl<tm1Ddlb> PMID:15520865; Cbl<tm1Ddlb>/Cbl<tm2Wlan> PMID:17130487
- Kcnj11: Kcnj11<tm1Sse>/Kcnj11<tm1Sse> PMID:9724715
- Kcna3: Kcna3<tm1Gvd>/Kcna3<tm1Gvd> PMID:14981264
- Smim20: Smim20<em1(IMPC)J>/Smim20<+> PMID:38733120
- Arv1: Arv1<tm1.2Geno>/Arv1<tm1.2Geno> PMID:29491146
- E2f1: E2f1<tm1Njd>/E2f1<tm1Njd> PMID:15124020
- Sirt6: Sirt6<tm2.1Cxd>/Sirt6<tm2.1Cxd> PMID:20847051; Sirt6<tm2.2Cxd>/Sirt6<tm2.2Cxd> PMID:20847051
- Gpr21: Gpr21<tm1Dgen>/Gpr21<tm1Dgen> PMID:22155242
- Zbtb20: Zbtb20<tm1.1Wpjz>/Zbtb20<tm1.1Wpjz> PMID:19273596
- Ucp3 (uncoupling protein 3 (mitochondrial, proton carrier)): Ucp3<tm1Rei>/Ucp3<tm1Rei> PMID:18713955
- Dok1: Dok1<tm1Yyam>/Dok1<tm1Yyam> PMID:18204460
- Mir92b: Mir92b<em22Gpt>/Mir92b<em22Gpt> PMID:37985354
- Snord116: Snord116<tm1.1Uta>/Snord116<+>
- Insr: Insr<tm1Shs>/Insr<+> PMID:15713666
- Apmap: Apmap<tm1.2Jgbs>/Apmap<tm1.2Jgbs> PMID:28559441
- Vcp: Vcp<em1Kene>/Vcp<+> PMID:35430252
- Samd4: Samd4<m1Btlr>/Samd4<m1Btlr> PMID:24799716
- Itprid2: Itprid2<tm1Sawa>/Itprid2<tm1Sawa> PMID:19156225
- Ppp1r3c: Ppp1r3c<tm1Adpr>/Ppp1r3c<tm1Adpr>
- Tars3: Tars3<em1Smoc>/Tars3<em1Smoc> PMID:37059185
- Rps6kb1: Rps6kb1<tm1Gtho>/Rps6kb1<tm1Gtho> PMID:18846252
- Ptpn1: Ptpn1<tm1Bpk>/Ptpn1<tm1Bpk> PMID:10066179; Ptpn1<tm1Bbk>/Ptpn1<tm1Bbk> PMID:10891488
- Atf4: Atf4<tm1Tow>/Atf4<tm1Tow> PMID:19726872
- Mapk13 (mitogen-activated protein kinase 13): Mapk13<tm2.1Lex>/Mapk13<tm2.1Lex> PMID:19135240
- Esr2: Esr2<tm1Unc>/Esr2<tm1Unc> PMID:19366879
- Mstn: Mstn<lean>/Mstn<lean> PMID:19208906
- Rps6: Rps6<tm1Om>/Rps6<tm1Om> PMID:16166381
- Gsk3a: Gsk3a<tm1.1Jrw>/Gsk3a<tm1.1Jrw> PMID:17908561
- Spp1: Spp1<tm1Blh>/Spp1<tm1Blh> PMID:17823662
- Ppargc1a: Ppargc1a<tm1Brsp>/Ppargc1a<tm1Brsp> PMID:15454086; Ppargc1a<tm1Dpk>/Ppargc1a<tm1Dpk> PMID:15760270
- Lepr: Lepr<db-3J>/Lepr<db-3J> PMID:12136396; Lepr<tm1Jke>/Lepr<tm1Jke> PMID:22326958
- Jmjd8 (jumonji domain containing 8): Jmjd8<em1Kaso>/Jmjd8<em1Kaso> PMID:34957483
- Ces1g: Ces1g<tm1Reli>/Ces1g<tm1Reli> PMID:22806626
- Crebbp: Crebbp<Gt(U-San)112Imeg>/Crebbp<+> PMID:11818964
- Arrdc3: Arrdc3<Gt(CSE151)Byg>/Arrdc3<Gt(CSE151)Byg> PMID:21982743
- Ffar1: Ffar1<tm1Heed>/Ffar1<tm1Heed> PMID:16054069
- Inpp5k: Inpp5k<tm1Brd>/Inpp5k<+> PMID:18573875
- Pparg: Pparg<tm1Rev>/Pparg<+> PMID:10675354; Pparg<tm1Laz>/Pparg<tm1Laz> PMID:14536066; Pparg<tm1Tka>/Pparg<+> PMID:10549291; 1 more
- Elovl6: Elovl6<Gt(OST222498)Lex>/Elovl6<Gt(OST222498)Lex> PMID:17906635
- Abhd6: Abhd6<tm1a(EUCOMM)Hmgu>/Abhd6<tm1a(EUCOMM)Hmgu> PMID:26997277
- Vipr1: Vipr1<tm1Msod>/Vipr1<tm1Msod> PMID:21697765
- Alkbh7: Alkbh7<tm1.1Klng>/Alkbh7<tm1.1Klng> PMID:23572141
- Traj18: Traj18<em1Hwata>/Traj18<em1Hwata> PMID:28986544
- Prkcq: Prkcq<tm1Litt>/Prkcq<tm1Litt> PMID:15372106
- Noct: Noct<tm1Bjc>/Noct<tm1Bjc> PMID:17517647
- Epm2a: Epm2a<tm1Kzy>/Epm2a<tm1Kzy> PMID:21493628
- Akt1: Akt1<tm2.1Mbb>/Akt1<tm2.1Mbb> PMID:22037765
- Degs1: Degs1<Gt(OST368559)Lex>/Degs1<+> PMID:17339025
- Thra: Thra<tm1.1Fcas>/Thra<tm1.1Fcas> PMID:21914860
- Gpr68: Gpr68<tm1Aha>/Gpr68<tm1Aha> PMID:22733973
- Ppp1r3g: Ppp1r3g<tm1Nju>/Ppp1r3g<tm1Nju> PMID:27815211
- Foxo6: Foxo6<tm1(KOMP)Vlcg>/Foxo6<tm1(KOMP)Vlcg> PMID:25944898
- Hif1an: Hif1an<tm1.2Rsjo>/Hif1an<tm1.2Rsjo> PMID:20399150
- St3gal5: St3gal5<tm1Rlp>/St3gal5<tm1Rlp> PMID:12629211
- Bmal1: Bmal1<tm1Bra>/Bmal1<tm1Bra> PMID:15523558
- Prkcd: Prkcd<tm1Qxu>/Prkcd<tm1Qxu> PMID:21576825
- Slc19a2: Slc19a2<tm1Gelb>/Slc19a2<tm1Gelb> PMID:12393806
- Apol6: Apol6<em1Hsul>/Apol6<em1Hsul> PMID:38167864
- Lgals12: Lgals12<tm1Ftl>/Lgals12<tm1Ftl> PMID:21969596
- Hmga1: Hmga1<tm1Brun>/Hmga1<tm1Brun> PMID:15924147; Hmga1<tm1Brun>/Hmga1<+> PMID:15924147
- Sgms1: Sgms1<tm1Kenw>/Sgms1<tm1Kenw> PMID:21115496
- Agtr2: Agtr2<tm1Tin>/Y PMID:15793237
- Ikbke: Ikbke<tm1Dgen>/Ikbke<tm1Dgen> PMID:21371440
- Impact: Impact<tm1.1Casb>/Impact<tm1.1Casb> PMID:31166980
- Hint2: Hint2<tm1.1Geno>/Hint2<tm1.1Geno> PMID:22961760
- Nln: Nln<Gt(NPX481)Byg>/Nln<Gt(NPX481)Byg> PMID:24719317
- Zbtb22: Zbtb22<em1Yga>/Zbtb22<em1Yga> PMID:37154299
- Ccdc3: Ccdc3<tm1Ish>/Ccdc3<tm1Ish> PMID:25605713
- Irx3: Irx3<tm1Hui>/Irx3<tm1Hui> PMID:24646999
- Nos2: Nos2<tm1Lau>/Nos2<tm1Lau> PMID:11590438; Nos2<tm1Mrl>/Nos2<tm1Mrl> PMID:11590438
- Mark4: Mark4<Gt(XG191)Byg>/Mark4<Gt(XG191)Byg> PMID:22992738
- Cnr1 (cannabinoid receptor 1): Cnr1<tm1Ojm>/Cnr1<tm1Ojm> PMID:14770190
- Socs7: Socs7<tm1Pbro>/Socs7<tm1Pbro> PMID:16127460
- Mgll: Mgll<tm1.1Rzim>/Mgll<tm1.1Rzim> PMID:21454566
- Zfp251: Zfp251<em1Hgseo>/Zfp251<em1Hgseo> PMID:36565788
- Bbs12: Bbs12<tm1.1Vmar>/Bbs12<tm1.1Vmar> PMID:22958920
- Slc13a5: Slc13a5<tm1.2Helf>/Slc13a5<tm1.2Helf> PMID:21803289
- Mirc54: Mirc54<tm1.1Syu>/Mirc54<tm1.1Syu> PMID:34527673
- Crbn: Crbn<tm1Csp>/Crbn<tm1Csp> PMID:23349485
- Usp20: Usp20<em1Cya>/Usp20<em1Cya> PMID:33177714
- Alkal2: Alkal2<tm1Schl>/Alkal2<tm1Schl> PMID:35412887; Alkal2<tm1a(EUCOMM)Hmgu>/Alkal2<tm1a(EUCOMM)Hmgu> PMID:35412887
- Crhr2: Crhr2<tm1Klee>/Crhr2<tm1Klee> PMID:12746321
- Ppara: Ppara<tm1Gonz>/Ppara<tm1Gonz> PMID:16054054
- Bcat2: Bcat2<tm1.2Clyn>/Bcat2<tm1.2Clyn> PMID:17767905
- Inppl1: Phox2a/Inppl1<tm1Ssch>/Phox2a/Inppl1<tm1Ssch> PMID:11343120
- Plin5: Plin5<tm1e(KOMP)Wtsi>/Plin5<tm1e(KOMP)Wtsi> PMID:25161888
- Slc17a9: Slc17a9<tm1Nomu>/Slc17a9<tm1Nomu> PMID:25331291
- Kmt2d: Kmt2d<Gt(RRT024)Byg>/Kmt2d<+> PMID:25346535
- Cxcl14: Cxcl14<tm1Tha>/Cxcl14<tm1Tha> PMID:17724031
- Mark2: Mark2<tm1Hpw>/Mark2<tm1Hpw> PMID:17372192
- Phip: Phip<Gt(RRJ571)Byg>/Phip<Gt(RRJ571)Byg> PMID:20816727
- Dgat1: Dgat1<tm1Far>/Dgat1<tm1Far> PMID:10802663
- Pask: Pask<tm1Weng>/Pask<tm1Weng> PMID:17878307
- Cisd2: Cisd2<tm1Tfts>/Cisd2<tm1Tfts> PMID:19451219
- Ccdc92: Ccdc92<tm1a(KOMP)Mbp>/Ccdc92<tm1a(KOMP)Mbp> PMID:36594018
- Tgm2: Tgm2<tm1Gml>/Tgm2<tm1Gml> PMID:12205028
- Vipr2: Vipr2<tm1Hmh>/Vipr2<tm1Hmh> PMID:12239111
- Sertad2: Sertad2<Gt(OST98734)Lex>/Sertad2<Gt(OST98734)Lex> PMID:23291629
- Pde10a: Pde10a<tm1Smsh>/Pde10a<tm1Smsh> PMID:24101672
- Pla2g1b: Pla2g1b<tm1Dyh>/Pla2g1b<tm1Dyh> PMID:12376327
- Ghr: Ghr<tm1Jjk>/Ghr<tm1Jjk> PMID:10974652; Ghr<tm1Jjk>/Ghr<tm1Jjk> PMID:15138153
- Pnpla2: Pnpla2<tm1Rze>/Pnpla2<tm1Rze> PMID:16675698
- Prkab1: Prkab1<tm1Eihl>/Prkab1<tm1Eihl> PMID:19892703
- Igf2bp2 (insulin-like growth factor 2 mRNA binding protein 2): Igf2bp2<tm1Mini>/Igf2bp2<tm1Mini> PMID:25863250
- Lrrc8c: Lrrc8c<tm1Maim>/Lrrc8c<tm1Maim> PMID:21804215
- Ncor2: Ncor2<Gt(RRM275)Byg>/Ncor2<+> PMID:20371609
- Il10: Il10<tm1Cgn>/Il10<tm1Cgn> PMID:16709607
- Abhd11: Abhd11<tm1Esco>/Abhd11<tm1Esco> PMID:32579589
- Crtc2: Crtc2<tm1Mmy>/Crtc2<tm1Mmy> PMID:20133702
- Scd1: Scd1<tm1Ntam>/Scd1<tm1Ntam> PMID:18054317
- Ahsg: Ahsg<tm1Mbl>/Ahsg<tm1Mbl> PMID:12145157
- Gprc6a: Gprc6a<tm1Ldq>/Gprc6a<tm1Ldq> PMID:19050760
- Cyb5r4: Cyb5r4<tm1Hfb>/Cyb5r4<tm1Hfb> PMID:15247412
- Ces1d: Ces1d<tm1Reli>/Ces1d<tm1Reli> PMID:20197051
- Dhtkd1: Dhtkd1<tm1Zgwg>/Dhtkd1<tm1Zgwg> PMID:29661920
- Crtc3: Crtc3<tm1Mmy>/Crtc3<tm1Mmy> PMID:21164481
- Stra6: Stra6<tm1Nbg>/Stra6<tm1Nbg> PMID:23839944
- Pbx1: Pbx1<tm1Mlc>/Pbx1<+> PMID:11912494
- Pik3r2: Pik3r2<tm1Lca>/Pik3r2<tm1Lca> PMID:11752399
- Pik3r1 (phosphoinositide-3-kinase regulatory subunit 1): Pik3r1<tm1Tka>/Pik3r1<tm1Tka> PMID:9988280; Pik3r1<tm1Khn>/Pik3r1<tm1Khn> PMID:14673165; Pik3r1<tm2Dfr>/Pik3r1<+>
- Zfp217: Zfp217<em1Sjia>/Zfp217<+> PMID:34065474
- Cebpb: Cebpb<tm1Vpo>/Cebpb<tm1Vpo> PMID:10747954
- G0s2 (G0/G1 switch gene 2): G0s2<tm1(KOMP)Vlcg>/G0s2<tm1(KOMP)Vlcg> PMID:24194501; G0s2<tm1Jgte>/G0s2<tm1Jgte> PMID:25381555
- Txnip: Txnip<tm1.1Road>/Txnip<tm1.1Road> PMID:18322014
- Or4m1: Or4m1<em1Tshu>/Or4m1<em1Tshu> PMID:31230984
- Sorbs1: Sorbs1<tm1Krc>/Sorbs1<tm1Krc> PMID:17351624
- Abcc9: Abcc9<tm1Cfb>/Abcc9<tm1Cfb> PMID:11562480
- Ptpn11: Ptpn11<tm1.1Ics>/Ptpn11<+> PMID:25288766
- Mapk8: Mapk8<tm1Wag>/Mapk8<tm1Wag> PMID:12447443; Mapk8<tm1.1Jcbr>/Mapk8<tm1.1Jcbr> PMID:23349837
- Cidec: Cidec<tm1Pli>/Cidec<tm1Pli> PMID:18682832
- Gcgr: Gcgr<tm1Mjch>/Gcgr<tm1Mjch> PMID:23160527
- Kl: Kl<kl>/Kl<kl> PMID:11016890; Kl<kl>/Kl<kl> PMID:11095966
- Ip6k1: Ip6k1<tm1.1Snyd>/Ip6k1<tm1.1Snyd> PMID:18268345
- Cacna1d: Cacna1d<tm1Hssh>/Cacna1d<tm1Hssh> PMID:11581302
- Or12d17: Or12d17<em1Cya>/Or12d17<em1Cya> PMID:35108512
- Agap2 (ArfGAP with GTPase domain, ankyrin repeat and PH domain 2): Agap2<tm1.1Kye>/Agap2<tm1.1Kye> PMID:21720388
- Lnpep: Lnpep<tm1Ske>/Lnpep<tm1Ske> PMID:25534853
- Lncenc1 (long non-coding RNA, embryonic stem cells expressed 1): Lncenc1<em1Smoc>/Lncenc1<em1Smoc> PMID:33059001
- Sra1: Sra1<tm1a(EUCOMM)Hmgu>/Sra1<tm1a(EUCOMM)Hmgu> PMID:24675075
- Adig: Adig<tm1.1(KOMP)Vlcg>/Adig<tm1.1(KOMP)Vlcg> PMID:33691105
- Gcg: Gcg<tm1Yhys>/Gcg<tm1Yhys> PMID:19819987
- Ccl2: Ccl2<tm1Rol>/Ccl2<tm1Rol> PMID:16691291
- Mirc32: Mirc32<tm1Thbr>/Mirc32<tm1Thbr> PMID:21441927
- Foxa3: Foxa3<tm1Khk>/Foxa3<tm1Khk> PMID:25225406
- Phox2a: Phox2a/Inppl1<tm1Ssch>/Phox2a/Inppl1<tm1Ssch> PMID:11343120
- Mapk8ip1: Mapk8ip1<tm3.1Rjd>/Mapk8ip1<tm3.1Rjd> PMID:20679483
- Pip4k2b: Pip4k2b<Gt(Betageo)1Lca>/Pip4k2b<Gt(Betageo)1Lca> PMID:15143198
- Mtfmt: Mtfmt<em1Heb>/Mtfmt<+> PMID:36983072
- Ncoa3: Ncoa3<tm1Jxu>/Ncoa3<tm1Jxu> PMID:18957541
- Fabp3: Fabp3<tm1Jshr>/Fabp3<+> PMID:16249436
- Cltrn: Cltrn<tm1Thu>/Y PMID:19246514
- Col1a1: Col1a1<tm1(tetO-Lin28a)Gqda>/Col1a1<+> PMID:20512147
- Fabp5: Fabp5<tm1Hota>/Fabp5<tm1Hota> PMID:12540600
- Leprot (leptin receptor overlapping transcript): Leprot<tm1.2Damj>/Leprot<tm1.2Damj> PMID:38716728
- Grb14: Grb14<tm1Daly>/Grb14<tm1Daly> PMID:14749734
- Maf1: Maf1<tm1.1Lnh>/Maf1<tm1.1Lnh> PMID:25934505

Identifier: MP:0002891
Synonyms: decreased insulin resistance; enhanced insulin sensitivity
Parent terms: is a abnormal glucose homeostasis
